Disease: Calcium level result
Species: Homo sapiens
Database: DisGeNET, all sources
UMLS: C0428302
Class: Laboratory or Test Result

Score 0.1 to 0.3 (14):
- CARS1 (cysteinyl-tRNA synthetase 1)
- CASR (calcium sensing receptor)
- CSTA (cystatin A)
- CYP24A1 (cytochrome P450 family 24 subfamily A member 1)
- GCKR (glucokinase regulator)
- KPNA1 (karyopherin subunit alpha 1)
- DGKD (diacylglycerol kinase delta)
- FAM162A (family with sequence similarity 162 member A)
- WDR5B (WD repeat domain 5B)
- ARID1B (AT-rich interaction domain 1B)
- PARP9 (poly(ADP-ribose) polymerase family member 9)
- WDR81 (WD repeat domain 81)
- MIX23 (mitochondrial matrix import factor 23)
- LINC00709 (long independently transcribed non-coding RNA 709)
